# NCIH2286 LUNG

Organism: Homo sapiens
Source: Enrichr library Cancer Cell Line Encyclopedia
Set type: genes highly expressed in a cancer cell line relative to other lines
Resource: https://portals.broadinstitute.org/ccle/home

Genes (78):
ANGPTL4, APOBEC2, AZIN2, BDNF-AS, BEGAIN, BMP5, CABIN1, CCDC158, CCDC85C, CD36, CDO1, CGA, CHD5, CHST13, CLDN16, CNTNAP1, CTPS1, DAW1, DRC11, ESX1, FAM53A, FBN3, FLJ16779, FOXI1, GABBR2,
GARIN2, GBX2, GNAL, GNAT3, GNB1L, GREM2, GUCD1, GUSBP5, HAPLN3, HGF, KIAA0825, KISS1, L1TD1, LAMC3, LINC00473, LINC01588, LOC100505727, LOC100507580, LOC254312, LOC400655, LOC729121, LOC79015, LVRN, MAGEA10, MAMDC2,
MC5R, MEIOC, MYPN, NKAIN4, NLRP3, PAQR7, PDE4D, PPM1F, PTPRN, RAB12, RAB36, RBP7, SEC14L5, SEMA3E, SLF1, SNRPD3, SPECC1L, SUN3, SYNE1, TMEM245, TRPC4, UBA6, UTP20, WTIP, ZDHHC8,
ZFP42, ZNF280A, ZNF519
